Organism: Homo sapiens
Source: Enrichr library ARCHS4 TFs Coexp
Set type: genes whose expression correlates most with the named gene across public RNA-seq samples
Resource: http://amp.pharm.mssm.edu/archs4

Genes (299):
ARMCX5, VPS33A, LYSMD4, ZFAND3, CSNK1D, FURIN, DR1, DNAJC18, TMUB1, LYPD4, THUMPD2, SERTAD3, TP53BP2, CH507-9B2.9, TIMMDC1, SYNE4, C9orf85, LSM7, PTPA, RSBN1L, MVD, RP11-154D6.2, SLC39A4, RPS6KA1, LCP2,
P2RY11, NSUN2, BLM, RP11-788M5.3, PDCD2, INTS3, AGO4, PLTP, MVP, TXNRD2, LTBP3, CD48, TMEM154, ZNF280B, DHRS7, PDE7A, FUT1, RPL10AP6, CXCL16, COPS5, RP11-58E21.1, GTF2IP11, ACBD7, STAG3L3, PRPF40A,
RBM43, TGFBR1, TRDC, TUBA4A, FYN, C4BPB, WBP2, CTSA, TRAPPC10, TYROBP, PKD2L2, ZNF568, CAMTA1, PTGDR, DCUN1D2, MAP2K3, SLC37A2, IL12RB1, AL078584.1, RPL32P3, DUSP2, GP5, CLK3, ZNF726, PYHIN1,
RAET1E, SAMD3, UBE2J2, RP11-551L14.4, PPP2R5A, ANKHD1-EIF4EBP3, BCL2L15, ABHD17A, MAPRE1, HIVEP1, RAB10, KLF2, GLI1, SMOX, RSU1, RPL5P29, NFU1, RPS12, ZNF689, CD247, ALOX5AP, ZNF688, GIMAP2, DRC2, ITPK1,
TOR1A, IAH1, RP11-47I22.4, ADGRE5, KSR1, THRB, PNPT1, GYPC, SLC25A30, GHITM, AGMAT, HSD17B1, SHISA5, RP11-176H8.1, MAST1, ZNF830, PFKFB4, PLA2G2C, ZNF200, IFNGR1, ADAM17, TBC1D5, RAD9A, GADD45GIP1, PIPOX,
PMPCA, RAP2A, C19orf12, UBE2V2, RFC4, POLD4, RP5-928E24.4, EXOSC8, MTND2P12, ZYX, APOBR, DMAC2L, RILPL1, RBM5, SDF2L1, RASSF5, BPNT1, TIMM17B, TNFRSF1A, CTD-2026D20.3, PDCD6IP, FGD6, TFAP4, RP11-365F18.1, CWF19L1,
TRAF3IP3, SCLY, ABCA7, SFPQ, PABPN1, SLC25A42, MAP2K2, RPL30, BDH1, COLGALT1, NVL, NUP35, KDM2A, TMEM134, CFAP263, PLA2R1, ZNF37BP, CX3CR1, ELP5, TBC1D14, CD300A, FADS3, FRMPD1, MAPKAPK5, KIAA1958,
MISO1, HTATSF1P1, USF2, RNF222, FCGR3A, RC3H2, FXR2, AC005154.7, PDE11A, ZDHHC4, CTD-2554C21.2, HSCB, HAUS3, ZFTRAF1, SFI1, KIAA0232, SEMA4C, ZNF100, STOML1, SLFN11, ZNF627, ZNF157, NEK8, PTCHD4, WDR73,
INPP5D, WDR93, SLC25A32, PET100, PNISR, BRF1, ATG10, ZNF253, ATP6AP2, JAK2, CTD-3035D6.1, SMARCE1, EIF4A3, MIX23, LRFN3, GCC1, PEX26, SLC13A4, RAD23A, FRY, OCLN, KIAA0319L, UBXN11, CTD-2287O16.1, AKAP5,
DENND6A, TMEM161B, TSPAN32, PPP4R3A, ADA2, IL18BP, DNAJC14, RTKN, SETX, HEMK1, CBX7, IL10RB, ZNF772, CTD-3214H19.4, GFM2, CIPC, ADGRF1, SUN2, TMEM17, FTLP3, PTRH1, VSTM4, FAM78A, TIPARP, PHACTR3,
SMARCE1P2, SGSM1, PUS1, GIMAP6, FCRL3, CDKL5, INSC, TMEM80, PITPNC1, ATP5F1D, WDR26, STAT4, CTC-479C5.12, DHX9, SPRYD4, EIF3I, RPL22, PTGES3L, LAIR1, PEAK3, AL928654.7, USP7, CCBE1, LARP1, RAC2,
BTD, NUMA1, UBXN6, OLA1P3, CPAMD8, ING4, LENG8, LGSN, CRPPA, VCF1, RIN3, FKBP15, TRIM6, ZRANB3, PLEKHG2, NUDCD2, POLE4, KRABD4, HAX1, FIG4, CCDC144CP, CFLAR, CHAMP1, HADHB

Gene set: ZXDC human tf ARCHS4 coexpression
